positive regulation of tooth mineralization (GO:0070172)
Homo sapiens, miEAA, GO Annotations indirect mature

microRNAs (64):
hsa-miR-221-3p, hsa-miR-8075, hsa-miR-15b-5p, hsa-miR-9-5p, hsa-miR-8072, hsa-miR-8060, hsa-miR-320a-3p, hsa-miR-296-3p, hsa-miR-6867-3p, hsa-miR-4467, hsa-miR-7843-5p, hsa-miR-7113-3p, hsa-miR-711, hsa-miR-15a-5p, hsa-miR-873-5p, hsa-miR-646, hsa-miR-195-5p, hsa-miR-664b-5p, hsa-miR-187-5p, hsa-miR-3143, hsa-miR-3202, hsa-miR-214-3p, hsa-miR-4524a-5p, hsa-miR-4760-3p, hsa-miR-148a-3p,
hsa-miR-302d-5p, hsa-miR-628-5p, hsa-miR-302b-5p, hsa-miR-4436b-3p, hsa-miR-103a-3p, hsa-miR-885-3p, hsa-miR-629-3p, hsa-miR-6165, hsa-miR-433-3p, hsa-miR-193a-5p, hsa-miR-503-5p, hsa-miR-3162-3p, hsa-miR-6876-5p, hsa-miR-4287, hsa-miR-98-5p, hsa-miR-7154-5p, hsa-miR-222-3p, hsa-miR-761, hsa-miR-4524b-5p, hsa-miR-4685-3p, hsa-miR-6838-5p, hsa-miR-10a-3p, hsa-miR-16-5p, hsa-miR-6735-5p, hsa-miR-3529-3p,
hsa-miR-4469, hsa-miR-302c-5p, hsa-miR-4476, hsa-miR-6814-5p, hsa-miR-497-5p, hsa-miR-424-5p, hsa-miR-4632-5p, hsa-miR-3960, hsa-miR-6820-5p, hsa-miR-4713-5p, hsa-miR-6879-5p, hsa-miR-548v, hsa-miR-3619-5p, hsa-miR-338-5p
